Organism: Homo sapiens
Source: Probes & Drugs

Targets (52):
- ABL1 (ABL proto-oncogene 1, non-receptor tyrosine kinase): biochemical pActivity 6.1
- ADK (adenosine kinase): biochemical pActivity 5.46
- ADRA2B (adrenoceptor alpha 2B): biochemical pActivity 6.06
- AXL (AXL receptor tyrosine kinase): biochemical pActivity 5.17
- BLK (BLK proto-oncogene, Src family tyrosine kinase): biochemical pActivity 6.66
- CCKAR (cholecystokinin A receptor): biochemical pActivity 4.96
- CHRM2 (cholinergic receptor muscarinic 2): cellular pActivity 4.64
- CIT (citron rho-interacting serine/threonine kinase): biochemical pActivity 5.54
- CSNK1E (casein kinase 1 epsilon): biochemical pActivity 5.89
- CTSC (cathepsin C): covalent
- DYRK1A (dual specificity tyrosine phosphorylation regulated kinase 1A): biochemical pActivity 6.01
- DYRK1B (dual specificity tyrosine phosphorylation regulated kinase 1B): biochemical pActivity 5.55
- DYRK2 (dual specificity tyrosine phosphorylation regulated kinase 2): biochemical pActivity 5.75
- EGFR (epidermal growth factor receptor): cellular pActivity 5.73
- EPHA6 (EPH receptor A6): biochemical pActivity 6.47
- EPHB6 (EPH receptor B6): biochemical pActivity 5.51
- ERBB2 (erb-b2 receptor tyrosine kinase 2): inhibitor; covalent; biochemical pActivity 7.85; cellular pActivity 7.46
- ERBB3 (erb-b2 receptor tyrosine kinase 3): biochemical pActivity 5.35
- ERBB4 (erb-b2 receptor tyrosine kinase 4): inhibitor; biochemical pActivity 8.2
- FLT3 (fms related receptor tyrosine kinase 3): biochemical pActivity 5.75
- FRK (fyn related Src family tyrosine kinase): biochemical pActivity 5.85
- GAK (cyclin G associated kinase): biochemical pActivity 7.1
- HCK (HCK proto-oncogene, Src family tyrosine kinase): biochemical pActivity 5.66
- HIPK4 (homeodomain interacting protein kinase 4): biochemical pActivity 6.44
- IRAK1 (interleukin 1 receptor associated kinase 1): biochemical pActivity 6.62
- KCNH2 (potassium voltage-gated channel subfamily H member 2): biochemical pActivity 5.29
- LCK (LCK proto-oncogene, Src family tyrosine kinase): biochemical pActivity 6.24
- LYN (LYN proto-oncogene, Src family tyrosine kinase): biochemical pActivity 6.13
- MAP2K5 (mitogen-activated protein kinase kinase 5): biochemical pActivity 5.89
- MAPK10 (mitogen-activated protein kinase 10): biochemical pActivity 5.7
- MAPK11 (mitogen-activated protein kinase 11): biochemical pActivity 5.55
- MAPK14 (mitogen-activated protein kinase 14): biochemical pActivity 5.94
- MAPK9 (mitogen-activated protein kinase 9): biochemical pActivity 5.64
- MAPKAPK2 (MAPK activated protein kinase 2): biochemical pActivity 6.09
- MC3R (melanocortin 3 receptor): biochemical pActivity 4.55
- MET (MET proto-oncogene, receptor tyrosine kinase): biochemical pActivity 5.62; cellular pActivity 4.89
- MKNK1 (MAPK interacting serine/threonine kinase 1): biochemical pActivity 5.75
- MKNK2 (MAPK interacting serine/threonine kinase 2): biochemical pActivity 5.8
- MST1R (macrophage stimulating 1 receptor): biochemical pActivity 5.27
- MYLK (myosin light chain kinase): biochemical pActivity 4.5
- PHKG1 (phosphorylase kinase catalytic subunit gamma 1): biochemical pActivity 5.89
- PHKG2 (phosphorylase kinase catalytic subunit gamma 2): biochemical pActivity 6.33
- RET (ret proto-oncogene): biochemical pActivity 5.44
- RIPK2 (receptor interacting serine/threonine kinase 2): biochemical pActivity 5.57
- RPS6KA6 (ribosomal protein S6 kinase A6): biochemical pActivity 5.51
- SBK1 (SH3 domain binding kinase 1): biochemical pActivity 5.32
- SLC6A3 (solute carrier family 6 member 3): biochemical pActivity 4.63
- SLK (STE20 like kinase): biochemical pActivity 5.43
- SRC (SRC proto-oncogene, non-receptor tyrosine kinase): biochemical pActivity 5.55
- STK10 (serine/threonine kinase 10): biochemical pActivity 5.37
- STK17A (serine/threonine kinase 17a): biochemical pActivity 5.64
- TXK (TXK tyrosine kinase): biochemical pActivity 5.51

Compound: AFATINIB
